Organism: Homo sapiens
Source: Gene Ontology annotations
Aspect: biological process
Evidence codes: IEA electronic annotation; ISS sequence or structural similarity; TAS traceable author statement

Genes annotated directly (2):
- JAK3 (Janus kinase 3): involved in, TAS PMID:7594533
- CITED1 (Cbp/p300 interacting transactivator with ED-rich tail 1): involved in, ISS; IEA

Further genes annotated to more specific terms (7):
- IL2RG (interleukin 2 receptor subunit gamma)
- IL9 (interleukin 9)
- IL9R (interleukin 9 receptor)
- JAK1 (Janus kinase 1)
- STAT1 (signal transducer and activator of transcription 1)
- STAT3 (signal transducer and activator of transcription 3)
- STAT5A (signal transducer and activator of transcription 5A)

GO term: response to interleukin-9
Any process that results in a change in state or activity of a cell or an organism (in terms of movement, secretion, enzyme production, gene expression, etc.) as a result of an interleukin-9 stimulus.
Identifier: GO:0071104
Synonyms: response to IL-9
Parent terms: is a response to cytokine
Child terms with annotated genes: cellular response to interleukin-9 (8)
